Disease: FG syndrome
Organism: Homo sapiens
Source: DisGeNET, all sources
Class: Disease or Syndrome
UMLS: C0220769

Score 0.3 or more (3):
- MED12 (mediator complex subunit 12)
- CASK (calcium/calmodulin dependent serine protein kinase)
- FLNA (filamin A)

Score below 0.1, mostly text-mined (16):
- FLNA (filamin A)
- FMR1 (fragile X messenger ribonucleoprotein 1)
- GLI3 (GLI family zinc finger 3)
- HPD (4-hydroxyphenylpyruvate dioxygenase)
- HTC2 (hypertrichosis 2 (generalized, congenital))
- IGBP1 (immunoglobulin binding protein 1)
- KIF22 (kinesin family member 22)
- CCN6 (cellular communication network factor 6)
- MID2 (midline 2)
- RCOR1 (REST corepressor 1)
- AGO2 (argonaute RISC catalytic component 2)
- OBP2A (odorant binding protein 2A)
- VSX1 (visual system homeobox 1)
- IGAN1 (IgA nephropathy)
- FGS3 (FG syndrome 3)
- FGS5 (FG syndrome 5)
